# arrhythmogenic right ventricular dysplasia 9

Organism: Xenopus laevis
Source: Alliance of Genome Resources disease annotations
Evidence codes: IEA electronic annotation

An arrhythmogenic right ventricular dysplasia that has material basis in heterozygous mutations in the PKP2 gene on chromosome 12p11.

Associated genes (2):
- pkp2.L (plakophilin 2 L homeolog): implicated via orthology, IEA based on PKP2 (Hsa)
- pkp2.S (plakophilin 2 S homeolog): implicated via orthology, IEA based on PKP2 (Hsa)

Identifier: DOID:0110077
Synonyms: arrhythmogenic right ventricular cardiomyopathy 9; arrhythmogenic right ventricular cardiomyopathy, type 9; ARVC9; ARVD9; familial arrhythmogenic right ventricular dysplasia 9
Parent terms: is a arrhythmogenic right ventricular cardiomyopathy; is a autosomal dominant disease
